Organism: Homo sapiens
Source: miEAA, NPInter mature

microRNAs (5):
hsa-miR-33a-3p, hsa-miR-543, hsa-miR-369-3p, hsa-miR-217-5p, hsa-miR-33b-3p

microRNA set: NONHSAG002780
